Organism: Homo sapiens
Source: Harmonizome dataset GO Biological Process Annotations 2023
Set type: biological process
Association: gene-biological process associations from curated gene annotations
Measurement: association by literature curation

Genes (17):
AGT, BMP10, CAMK2D, EDN1, HAND2, IGF1, IL6ST, MEF2A, MTPN, MYMK, NR4A3, PARP1, PDE9A, PRKCA, ROCK1, ROCK2, SLC9A1

Gene set: positive regulation of muscle hypertrophy
Any process that activates or increases the frequency, rate or extent of muscle hypertrophy. (Gene Ontology, GO_0014742)
Link: http://amigo.geneontology.org/amigo/term/GO_0014742
